Organism: Homo sapiens
Source: Harmonizome dataset Pathway Commons Protein-Protein Interactions
Set type: interacting protein
Association: protein-protein associations from low-throughput or high-throughput protein-protein interaction data
Measurement: association by data aggregation

Genes (1444):
XPO7, CPSF4, VAMP3, PSMC5, U2AF1, RAD21, TARDBP, PTK2, NUP188, DDX42, DOCK8, GMPS, H1-4, GSDME, DIAPH1, SNX27, BRD4, AK2, PTBP3, UBR4, SEC31B, EPHB2, SEC22B, MAP2K4, CCT4,
HNRNPU, DTNBP1, CTNNA1, SRSF3, HSP90B1, INTS6, YLPM1, AKAP8, UBE2N, ARAP3, HBG2, LDHA, DDX18, ACIN1, U2SURP, ORC2, PPT1, FLNB, RAB13, KIF5B, HOOK2, SMAD2, SSUH2, UBA5, BRD8,
KPNA2, SRSF4, SAR1B, GTF3C1, CDC5L, UBN1, SQSTM1, RPL10A, SH3GL2, OSBPL11, RPS6KA5, CAPZA1, DYNLRB1, TRMT1L, DDX19B, SEPTIN2, MED12, SCAMP2, URGCP, RIN1, MYBBP1A, PHB2, MATR3, KIF2C, PSMC6,
PPP2R1B, GNAS, HADHA, RPS9, BLOC1S4, KMT2D, AGK, USO1, HP1BP3, RHOA, IPO5, SF3B1, RPL13, TJP2, VAPA, COPG2, SRSF9, ERLIN2, G3BP1, GOLPH3L, EIF3C, HSPA9, HMGA1, PAFAH1B3, EHMT1,
STXBP2, GNAQ, MLH1, GAPDH, MLKL, PITPNA, ALYREF, XRCC6, PSMD3, PAXIP1, GALK1, NPM1, UCK2, RALY, INPPL1, SPTBN1, COPS5, SPC25, SNUPN, RPS5, NAAA, DECR1, SRSF6, ARID1A, EWSR1,
TYMS, POLR3D, ITSN2, CBX3, GRTP1, SEC24C, NUP107, REPS1, EPB41L5, EIF2S1, SNAPIN, DDX5, ARFIP1, CPSF3, GSPT1, SNRPD2, RAD50, PKN2, TRIP13, ARL15, FANCD2, CCAR1, DBN1, CHD4, TELO2,
RB1, EPN1, DOCK1, CHMP6, VPS25, RAB7A, SEC23B, PABPN1, CDC73, ELAVL1, COG5, STOM, PLRG1, PSMD1, TGFBRAP1, UNC93B1, PPIA, GAPVD1, ANXA9, NCAPG, EXOC3, STAT5A, SNAP23, RPS4X, HLTF,
SNRNP70, BIN1, PFKM, NUP155, NEK6, GTPBP1, KLC4, DUSP3, BCAP31, PLEK2, CSNK1D, EXOC5, GNAI3, MED4, SCRIB, ZBTB7C, VPS35, EPPK1, NOLC1, SEPTIN10, YWHAE, CD2AP, PMF1, PGAM5, OSBPL8,
HAUS3, HOOK1, PYCR1, ENAH, NUP37, SRSF5, MTHFD1, PRDX2, SNX13, SNX3, FAF1, RHOG, RRAS, IPO9, RNF17, ADAMTSL4, SNRPE, RACGAP1, MEMO1, NRAS, ERBIN, LRRC1, NELFB, DCTN1, RPS15A,
PSMD2, MVB12A, PUF60, SLIRP, AURKA, RABL2A, STX7, ACP1, PTPN23, BLM, DYNC1LI2, SFI1, SCAF8, EIF4E, PTPN11, WDR18, KRT8, ABCF1, PIK3R4, VPS29, ACSM3, NUP93, SDCBP, CHEK1, SEC61A1,
TARS1, VPS33A, ERCC6L, DHX15, VTA1, PLA2G4A, TMED1, GART, TOP1, ANXA11, DNAJC7, RANBP2, SEC61B, SMARCD1, FASN, DOP1B, COPA, EIF3A, USP39, YBX3, SNX12, PDCD6IP, PTBP2, WAPL, VCL,
LMO7, KPNB1, TXLNA, TUBGCP2, STAB1, PTPN6, PMVK, FYTTD1, RPL10, RFC2, PSEN1, PUM1, SMC3, TMPO, HAX1, PARP1, ILF2, RBM17, WASHC4, DDX41, HNRNPK, MAP2K7, QARS, MSH6, PSMD9,
TAF5L, FKBP4, CRKL, YBX1, ATP5F1C, CCT5, CSK, RUFY1, CLTC, ZYX, SRP54, SACM1L, PABPC1, RAB3GAP2, GANAB, BRD7, RPS21, HBE1, VPS11, DDX47, PSMD11, KRT6A, DNAJC13, PCBP2, ARFGEF2,
HBS1L, STAM, STMN1, HNRNPA0, TRIP12, FHOD1, ROCK2, LMNB1, RPS27, ERBB3, CAPZB, PSAP, ERAL1, NCSTN, PDZD8, EIF4H, PRKDC, EPRS1, GTF3C2, HTT, GCN1, PRCC, DCTN2, CKAP5, POLE,
FIP1L1, LAS1L, GEMIN4, CHD7, CDC42BPB, SNX5, HLA-B, TBC1D9B, MACROD1, PNP, NUP214, ATP6V1D, ARGLU1, RBBP7, YWHAZ, SMC4, HSP90AA1, EPS15, THOC2, HSPA12A, EMD, UBD, DHX30, DNMT1, ELP1,
ABI1, DNAJC6, MACF1, RPN1, TNFAIP2, PELO, SUGT1, EIF4A3, QKI, CDC42BPG, DNM2, VAC14, YKT6, KIFBP, VPS37B, NUDC, MVP, CCT6A, RANGAP1, LARP1, SEPTIN9, CHD8, EIF2S2, NF1, SF1,
ATP5F1A, EIF3I, ARCN1, RPL8, LSG1, RAB1A, NUF2, AP1S1, DARS1, MAPRE1, UPF1, MYO15B, CTNND1, MRE11, RFC3, RUVBL1, CLASP1, PDCD4, DDX39A, SHOC2, IGHG1, SHD, SRRM1, EIF4G1, CNOT1,
PAK4, CHMP4B, ECT2, FIG4, H4C6, DDOST, CPSF2, SRP72, GOLGA7, RMND1, RACK1, ACSF2, RAP1GDS1, SRM, ARHGAP8, SEC61G, CDC20, VASP, RBMX, ZFPL1, PARP4, DPF2, HK2, DDX3X, VPS39,
MACROH2A1, ARHGAP17, PTPN1, HELLS, ATP6V1B2, RPS11, NAA38, DHX16, CAB39, ARFGEF1, WDFY3, IRF9, FERMT3, PSMC1, SPEN, LIMS1, SLC30A9, SNX2, ITPK1, HTATSF1, UBE2M, GBF1, ATG3, GPS2, PCF11,
SLC2A1, POLR1C, GEMIN6, BZW1, NOP56, RAB9A, RPL7, SEPTIN11, PWP1, KTI12, MCM5, MAP2K3, RPL23, SNRPA, MAPK1, ARPC3, THOC1, RBM7, TBC1D1, TAF15, SUPT16H, LRBA, MYO18A, SMARCA5, PAK1,
PSME3, VPS28, RPL36, CNOT12, PICALM, GTF3C4, OXSR1, MAPKAPK2, HSPA6, HIP1, RPL35, WRNIP1, STX3, TUBB, RPS26, STOML2, RAB1B, KHSRP, GTF3C3, GTF2I, EPS15L1, SCAP, RHOT1, STEAP3, NUDT21,
RPL6, VPS52, MAPK8, TXN, KIF4A, MYL6, BOLA2, RPS7, PUM2, STIP1, ECSIT, HBZ, AARS1, VPS16, PRKAR2A, AP3B1, RPL4, EXOC7, UNC45A, SRI, HAUS1, EEFSEC, CUX1, CDK12, COPG1,
INTS1, GTPBP4, STK38, LANCL1, DYNC1I2, ACTC1, TTLL12, PTPN9, BUB3, TRUB1, ABR, H2BC13, DOCK5, SEPTIN8, PSMA1, EXPH5, PCBP1, HNRNPA1, TUBB6, EPB41L2, DRG1, CLIC1, MOB1B, CWC15, SNX8,
CCT3, MAP4, DNAJA1, PRPF6, SNAPC4, AFG2A, CHMP2A, POLD1, GRB2, CCT2, ZC3HC1, HSPB1, CHP1, THAP1, TTK, PHLDA3, ATP6V1A, DDX46, TPR, MTOR, RPL23A, PIN1, PHGDH, PAICS, ARHGEF2,
PCM1, ANKRD17, PABPC4, GOPC, SNX6, PTP4A1, DMAP1, TCERG1, PSMC2, MAP1S, STAG2, USE1, TRAPPC3, YY1, RBM3, PLEKHF2, RPL21, CIB1, EEF2, HMGB2, CDIPT, TLN2, LAMP1, LYPLA1, GSTP1,
AURKB, IK, CPSF1, TNPO1, NEU1, AIMP2, ACTR3, CDC16, PRDX6, FEN1, HIRA, MED16, PBRM1, EIF3K, NCOR2, VIM, SMN2, ARL6IP1, SNTB2, RPL31, LYN, SGK3, PRPF3, STARD7, JAK1,
HNRNPR, EIF2D, SMARCAD1, MPP2, CTTN, FUS, NQO1, ARL5A, RUVBL2, SF3B4, VPS26A, ANXA7, COG3, ZNF326, S100A7, PPM1B, FERMT1, EXOC8, HSD17B10, ATR, PRRC2C, INTS8, AP2B1, CPSF7, SELENBP1,
NEK9, CASK, SYNJ2BP, ACTA1, PLIN3, H3-4, PARVB, SNX7, RALA, MYH9, SMARCA2, FUBP3, ZW10, RNF2, CLCN7, MAPK14, NR2F6, ACAT1, MSH2, RPS28, RINT1, STXBP3, MAD2L1, INTS13, SMARCA4,
NRG1, MRPL43, ATP5ME, SEC23A, VRK1, HGS, HIC2, BCL7C, ELF2, EHD4, SNF8, NACA, CDK9, SNRPF, XRN2, LONP1, PFKP, ACTB, YARS1, INTS3, PLK1, SRRM2, BLOC1S2, MCM4, BUB1B,
STAT1, CACYBP, DDX6, RCC2, STAT6, SLC25A5, FLII, MON2, RPL15, USP9X, RPL26, MELK, TOMM34, PKP3, RPL30, AHNAK, WIZ, STK24, TUFM, ACTL6A, COPB1, KLC2, SNAP29, SMCHD1, VAMP8,
CNOT10, KRT2, RPS6KB2, CHD3, EIF4A2, SDHB, CCNB1, BYSL, PSMD12, RPA1, AP1B1, HUWE1, RBM45, SIN3A, GM2A, SUMO1, CLP1, CDKN2AIP, TRRAP, LYPLA2, SNRPD3, ARL8B, MAPK3, EHD1, KIF27,
SNW1, SH3GLB2, NUCLEOLIN, PRPF8, SND1, ACTR1A, AQR, EXOC4, NFKB2, GALC, MTA3, RBM15, RAN, HEATR1, VPS45, PFN1, USP10, RPS20, CLINT1, SEL1L, GATAD2B, MBD3, ARF6, EIF2B4, RAB20,
PSMB1, CDK1, MAGEE2, CUL1, PDCD10, ITGA5, ARAP1, MED12L, RBBP5, TUBG1, SKP1, UBL5, CAPG, NDUFA2, UPF2, MAP7, MARK2, TCP1, XPO1, RPS6, PPID, GP1BB, RAB35, TAOK3, RPS6KA1,
ROCK1, RPS18, UTP18, RAB8A, PLEKHA1, HSPA1B, ERGIC2, CALM1, RPL32, GPRC5A, TAGLN2, RTCB, ANAPC2, HNRNPM, RAB43, AKR7A2, FBL, RHEB, NCAPD2, EIF3D, LARS1, NELFCD, SYNCRIP, CORO1C, RPS3A,
MCM2, IMMT, IPO7, SMARCC1, SMC1A, APPL2, ADNP, PPP1CB, ABCE1, RPL13A, HAUS7, NBN, EEF1B2, RSU1, PPP1CA, USP24, RIC8A, UMPS, CDK5, SNRPB2, VCAM1, RFC5, RALB, SRP68, TNFAIP8,
HDAC2, HNRNPC, PSMB2, MTA2, TRAPPC4, NCAPH, BLOC1S1, NUP210, GOLIM4, IGF2BP2, TLN1, TFAM, MTREX, TBC1D15, PICK1, TUBGCP3, SDF4, LIN7C, CSNK1A1, PRPF40A, NSF, RFX1, TRIM28, LMNA, OSBPL3,
APRT, NAPA, SRSF1, SRP9, FNBP1L, RPL19, SCAMP3, ALDOA, CSE1L, COPB2, NFIC, MAP2K2, IGF2BP1, PCMT1, RIF1, STX18, ATAD3A, BCLAF1, BZW2, VDAC1, TIAL1, CFL1, YTHDC2, ATP5F1B, EEF1A1,
NSUN2, SRSF11, RING1, TUBB4B, SSRP1, HNRNPA2B1, ITGA4, HDAC1, DDX39B, WDFY1, HNRNPAB, CHD1L, CHCHD3, PDS5B, RIOK1, KNL1, FSCN1, APBB1IP, SETX, GNB3, EIF2S3, PPM1D, VARS1, GNB1L, STX5,
RXRB, HNRNPA3, WDR33, PI4KA, OSBP, BABAM1, UCHL5, RPLP0, ATM, GSTK1, CSNK2A2, OLA1, GADD45GIP1, MCM7, RAB10, EGFR, STX17, PDLIM7, AP3M1, RSL1D1, HNRNPDL, LRRC59, YIF1A, ESD, SF3A2,
INTS12, DIDO1, YES1, AP2A1, RAB2A, KDM1A, RHOT2, SF3B2, LUC7L2, NDUFS1, MRPS23, CAPNS1, RRAS2, MDN1, SNX9, RHOF, RPS6KA3, RAD18, RAB5A, LRPPRC, PELP1, GDI2, HBA2, SHROOM3, EIF3L,
GTF3C5, PRMT1, AP2A2, WASHC5, SFPQ, IGF2R, ESYT1, UBAP2L, UBE2NL, ILK, SCYL1, HSPE1, NR2C2, TUBB1, GSK3B, ANKHD1, EXOC6, PCTP, SF3B3, SHC1, KHDRBS1, DDX17, NIBAN2, PSMA7, GULP1,
FARSB, CCT8, SNRPA1, RANBP1, PPIL1, TSG101, IQGAP1, PRKAB1, TPX2, FGD3, GOLGB1, SCFD2, USP48, ARF5, MIF, ANXA6, BLVRB, CAND1, WLS, YTHDF2, PSMA4, PFDN2, VPS51, FLNA, PRP4K,
HNRNPF, VPS33B, RAP2B, EPB41L3, RPL5, AP3D1, LRWD1, MORF4L2, ANP32B, LAMP2, KRT9, RAB18, HSPA8, STAG1, RNF130, SART3, ERGIC1, CLPB, TOX4, CIRBP, ARHGAP1, IARS1, PNN, SH3KBP1, RPS13,
CDC23, ARHGEF10L, CBL, HNRNPH3, DAZAP1, ARHGEF26, SYMPK, TUBA4A, CLASP2, SMC2, SIGMAR1, YWHAB, SREK1, RAVER1, SNX4, FGD4, RPL18, CTSD, TAOK1, EFTUD2, HNRNPL, SNX15, TBC1D10B, AP3S1, RBX1,
TOP2A, SRP14, SNX17, PPP2R2A, DGKQ, SNX1, BRD2, SYK, POLR2A, WASH2P, ATP6V1E1, RAP1B, ARHGEF1, MYO6, NF2, RCC1, PRKAA1, LSM3, CAD, RNF32-DT, DOCK2, RAB25, COPS3, CAPRIN1, NIPBL,
SNX14, ANAPC1, COPE, GBA1, BRIX1, CCNT1, DIAPH3, TRAP1, RPS24, PSMC3, RPS6KA4, EXOC2, STX12, SMARCC2, ARL2, RPS25, HNRNPH1, ABCF3, RPS3, EDC4, DYNC1LI1, VPS36, ACAP2, STAT5B, RPL12,
NDC80, GLRX3, RAE1, RPL7A, SEPTIN7, MRPL19, CDC42SE2, RAB21, FLOT1, CDC42, HNRNPD, RPL11, TAF9, SMAD4, EIF5B, RPL17, GOSR1, ACO2, ATP6V1H, HSP90AB1, CDC27, EIF4A1, DDX23, PDHA1, NACC1,
XPO5, RBBP4, PDS5A, TAF12, GNA11, RPL18A, RAB5B, ACTN4, SRP19, CCT7, TUBA3E, SCARB2, GOLT1B, ALDH18A1, PSMD13, NEDD1, FANCI, STK39, NAGLU, KIF21A, CAPN1, CTSA, SH3BP1, DDX19A, ATXN2L,
SRSF2, UBE2S, SH3GLB1, HSPA5, NKIRAS2, LAMTOR3, PACSIN2, ATRX, PPIH, TAP1, PPFIA1, NUP153, CNOT3, DDX1, SART1, SMARCE1, XPO6, PDCD6, PRDX1, PPP1CC, POLR2E, ZWILCH, PITPNM1, STX4, RAC1,
CARD10, CALR, NR2F2, ARF4, RFX5, EIF3B, PTBP1, ANKFY1, PPP2R1A, NAT10, EPS8L2, DSP, LRRC40, KANSL1, STAT3, TUBB3, MAD1L1, XPOT, EIF3H, MOSPD2, EXOC1, ACTR2, IST1, PIK3R1, G3BP2,
CISD2, CNBP, ORC3, SARS1, DYNLL1, ETV6, SCYL2, KLC1, SRSF7, ATP6V0C, EEF1D, ILF3, ADRM1, MARS1, LGALS1, TBC1D17, DYNC1H1, MAGED2, MYOF, EXOSC6, PIK3R2, RPL3, ANLN, ATP6V1C2, COPZ1,
UBE2Q1, DNM1L, METTL13, MRTO4, DHX8, BNIP1, VAPB, RBM4, TBC1D4, SNRNP40, CDK3, AP2M1, SF3A1, SFT2D2, BID, SH2D3A, AP2S1, MBNL1, S100A8, TTI1, BAZ1A, XPO4, GATAD2A, LEMD3, EIF3G,
NAA15, VDAC2, API5, ARAF, TAP2, CYCS, RPL38, CHERP, CLTA, RPSA, SF3A3, MORF4L1, ARFRP1, ZNF638, CPLX1, SDHA, RPS2, SNRNP200, YEATS4, NAPG, TANC2, COG4, COASY, ARHGAP18, SNRPD1,
PPA1, DHX9, TTC9C, CSTF3, GNA14, SEH1L, HSPD1, KRT19, PHLDA2, PHB1, WDR5, RPS23, TRAPPC5, SCAMP1, DDB1, DTYMK, PURA, RARS1, ETF1, RAC2, GOSR2, UBL4A, VCP, PCNT, GTF2B,
ERLIN1, HDLBP, LENG9, PTK2B, PES1, SPTAN1, SENP3, HBG1, NSUN5, RBM10, UBC, CSNK2B, ERCC1, VPS18, KRT16, STON2, PFKL, SUPV3L1, GOLPH3, RPL24, DEPDC7, CPNE3, TNK1, PSMC4, EBNA1BP2,
COPS6, TRIM21, AFG2B, FN1, ANAPC7, PRPF19, PTGES3, PCYOX1, PLEC, RCOR1, DDX21, PSTPIP2, XRCC5, U2AF2, TWF1, BUB1, KIDINS220, SEC31A, EXOSC10, RPL22, TMOD3, PRKAG1, TSC1, THRAP3, TTC19,
RAP1A, RBM39, AFDN, PHF5A, KNTC1, CLN5, RPS14, TM9SF1, POLR3E, EIF4G2, TBL1XR1, RFC4, SCAMP4, TUBA1C, NONO, ELMO3, POGZ, FUBP1, CDK11A, BTAF1, CTSH, LRRC47, PRMT5, MAPK13, RPS19,
PARVA, KPNA1, WDR36, FLNC, NTPCR, CLTB, NDUFS3, H1-10, EIF3E, APOE, SMARCB1, TUBGCP4, BCAS2, NCOR1, ANXA1, BAIAP2, RBM14, LDLRAP1, KIF11

Gene list: HIP1R
huntingtin interacting protein 1 related.  (NCBI Entrez Gene Database, 9026)
Link: http://www.ncbi.nlm.nih.gov/gene/9026
